GOBP_POSITIVE_REGULATION_OF_NON_CANONICAL_NF_KAPPAB_SIGNAL_TRANSDUCTION
Homo sapiens, MSigDB 2026.2.Hs, GO biological process

positive regulation of non-canonical NF-kappaB signal transduction

Exact source: GO:1901224

Members (58):
TRIM55, ZNF268, TRIP6, EDN1, HAVCR2, C1QTNF4, TRIM26, IL23A, NOD2, MIR182, AGER, DDX3X, NLRP12, TRIM21, SASH1, UXT, SHARPIN, LGALS9, PHB1, TCIM, TNFRSF11A, NR3C2, PHB2, IL18, RPS3,
APP, TNFSF11, EIF2AK2, NOD1, RHOA, NLRP3, ACTN4, LAPTM5, AGO1, RBCK1, SPHK1, TREM2, VCP, NMI, PYCARD, HMGB1, TNFSF14, IFI35, IL18R1, RIPK1, ADISSP, TRIM56, CD86, TRIM44, IL1B,
CCL19, PDCD4, LRRC19, TNF, MAP3K7, CD27, AGO3, IL12B
